# DAPHNORETIN

Organism: Homo sapiens
Source: Probes & Drugs

Targets (9):
- ALDH1A1 (aldehyde dehydrogenase 1 family member A1): biochemical pActivity 4.68
- CYP3A4 (cytochrome P450 family 3 subfamily A member 4): biochemical pActivity 6.3
- DPP4 (dipeptidyl peptidase 4): biochemical pActivity 4.06
- HPGD (15-hydroxyprostaglandin dehydrogenase): biochemical pActivity 4.45
- KDM4E (lysine demethylase 4E): biochemical pActivity 4.53
- LEF: biochemical pActivity 4.9
- MAPT (microtubule associated protein tau): biochemical pActivity 4.35
- POLB (DNA polymerase beta): biochemical pActivity 4.35
- TDP1 (tyrosyl-DNA phosphodiesterase 1): biochemical pActivity 4.45
